Organism: Macaca mulatta
Source: Gene Ontology annotations
Aspect: biological process
Evidence codes: IEA electronic annotation

Genes annotated directly (2):
- CYP2C18 (cytochrome P450 family 2 subfamily C member 18): involved in, IEA
- POR (cytochrome p450 oxidoreductase): involved in, IEA

GO term: organofluorine metabolic process
The chemical reactions and pathways involving organofluorine compounds, as carried out by individual cells.
Identifier: GO:0090346
Parent terms: is a organohalogen metabolic process
